Organism: Xenopus tropicalis
Source: Alliance of Genome Resources disease annotations
Evidence codes: IEA electronic annotation

Associated genes (5):
- tgm1 (transglutaminase 1): implicated via orthology, IEA based on TGM1 (Hsa), Tgm1 (Mmu)
- LOC100494678 (arachidonate 15-lipoxygenase B): implicated via orthology, IEA based on ALOXE3 (Hsa)
- abca12 (ATP binding cassette subfamily A member 12): implicated via orthology, IEA based on ABCA12 (Hsa)
- abhd5 (abhydrolase domain containing 5): implicated via orthology, IEA based on ABHD5 (Hsa)
- LOC116407817 (ATP-binding cassette sub-family A member 12-like): implicated via orthology, IEA based on ABCA12 (Hsa)

Disease: autosomal recessive congenital ichthyosis 1
An autosomal recessive congenital ichthyosis that is characterized by lamellar ichthyosis, ectropion, eclabium and hyperkeratosis that has material basis in homozygous or compound heterozygous mutation in the TGM1 gene on chromosome 14q11.2.
Identifier: DOID:0060656
Synonyms: ARCI1; AUTOSOMAL RECESSIVE CONGENITAL ICHTHYOSIS TYPE 1; bathing suit ichthyosis; collodion baby syndrome; collodion baby syndromes; collodion fetus
Parent terms: is a autosomal recessive congenital ichthyosis
